# PMC7274944-41435 2020 97 MOESM1 ESM.xlsx-IgM Z Scores Congenics down-Name

Organism: Homo sapiens
Source: Enrichr library Rummagene signatures
Set type: gene sets mined from supplementary tables of open-access papers
Resource: https://rummagene.com/

Labelled down (12):
SSBP4 LETM1 EEF2K OLA1 EAF1 SH3BP1 SSBP3 LRRFIP1 IST1 HSPA1L FAM131C TSNAXIP1

Study: PMC7274944
